spliceosomal snRNP assembly
Homo sapiens, Harmonizome dataset GO Biological Process Annotations 2025

The aggregation, arrangement and bonding together of one or more snRNA and multiple protein components to form a ribonucleoprotein complex that is involved in formation of the spliceosome. (Gene Ontology, GO_0000387)

Link: http://amigo.geneontology.org/amigo/term/GO:0000387
Set type: biological process
Association: gene-biological process associations from curated gene annotations
Measurement: association by literature curation

Genes (38):
AAR2 CD2BP2 CLNS1A COIL DDX20 GEMIN2 GEMIN4 GEMIN5 GEMIN6 GEMIN7 GEMIN8 LIN9 LSM2 LSM4 PRMT5 PRMT7 PRP4K PRPF19 PRPF3 PRPF31 PRPF6 PRPF8 SART1 SART3 SMN1
SNRPB SNRPC SNRPD2 SNRPD3 SNRPE SNRPF SNRPG SRFBP1 SRSF10 SRSF12 TSSC4 USP4 WDR77
